DHBP
Homo sapiens, Probes & Drugs

Targets (6):
- NFE2L2 (NFE2 like bZIP transcription factor 2): biochemical pActivity 4.95
- KEAP1 (kelch like ECH associated protein 1): biochemical pActivity 4.95
- USP2 (ubiquitin specific peptidase 2): biochemical pActivity 4.95
- GAA (alpha glucosidase): biochemical pActivity 5.85
- KMT2A (lysine methyltransferase 2A): biochemical pActivity 4.6
- MEN1 (menin 1): biochemical pActivity 4.6
